Organism: Homo sapiens
Source: Enrichr library Rummagene signatures
Set type: gene sets mined from supplementary tables of open-access papers
Resource: https://rummagene.com/

Labelled up (377):
OR10H2, NTHL1, VIPR1, RING1, PSG1, ADAM8, RUNX3, PPP1R14A, OR10H5, PLBD2, OXT, ERLN, LPIN1, CBARP, PAN3, RAD9A, RBP3, KDM6B, METRNL, ZBTB7C, ANO9, BTBD19, MIDN, RAB44, CCN5,
ACD, PCGF2, CDK16, CORO1A, NOTCH3, UBTD1, ADCY4, RFNG, PRKCG, PICK1, SIGIRR, ADGRB2, TP53INP2, GATAD2B, CARD10, DPCD, P4HB, RIPOR3, EPS15L1, ATG16L2, TMEM134, CDC50B, MAP7D1, MBOAT7, COL9A2,
THEMIS2, LPAR5, BRD4, SLC19A2, WDR13, ATG9B, CRYBG2, LYPD5, FPGS, THBD, FLNA, SGSH, SP2, PAQR6, DLGAP4, ARHGAP27, FBLIM1, SLC9A1, ARID5A, BCOR, RAB34, SHC2, TNFSF12-TNFSF13, ACHE, RIPOR1,
ZDHHC18, CYB5R3, TMEM91, DNM1, MNT, H1-3, AHDC1, MST1, CYTH2, PRR14, ABCG1, CEACAM5, LOXL4, SLC34A2, PCOLCE, NDUFB8, CLASRP, NLGN2, TPM2, FADS1, SLC27A3, ERN1, RRP1, SYT11, CRACR2B,
SMAD7, RAB3IL1, ARFRP1, CNKSR1, SDHAF2, PTGS1, ATF6B, MFGE8, LPAR2, CELF2, FAM89B, ATAD3B, ZFYVE27, CATSPERB, MT-ND1, TINAGL1, PSG6, GIPR, ATP6AP1, NDUFV1, URAD, EGLN2, GTF3C5, NDUFA9, VEGFA,
MARK4, TMEM234, ARL6IP4, LLGL2, REM2, PCSK4, PSG3, TNNT1, FADS3, FUBP3, PELI2, IGSF8, IL3RA, NPAS2, FEZ1, TTC39A, PMPCA, SIRT2, SPRED1, SLC25A29, PPP3CA, TMEM132A, ANKK1, ITGB2, FAM149A,
ISYNA1, OAS3, CLDN6, RREB1, FGD2, PDLIM7, TMEM175, SCNN1A, CEACAM7, EXOC3L4, CNOT9, GCKR, ADAMTS15, SPACDR, RBCK1, AKAP12, SETD1B, IGFBP7, FNDC11, ARHGAP17, CCL8, RAB24, DAG1, CA12, FSTL1,
TMEM120B, PLEKHO1, COX6B2, ZBTB7A, TNIP2, PPP2R5B, STAP2, ZFP36L2, IFI27L1, DEPP1, EGFL7, STRIP2, TMEM200B, NLRC5, SEMA3B, CAPNS1, PCSK9, GOLGA7B, TPPP3, SGSM3, ANKHD1, GTF2A1, KISS1, DENND3, COL7A1,
SLC17A9, CEP131, SLC25A45, WDR54, ONECUT3, QPCTL, OTUD3, CDH24, LMNTD2, PITX1, PNPLA2, CSNK1E, CNN2, ASPH, HCN3, DNAH17, UCKL1, MYO15B, RHBDF1, PSG4, UNC119, NDUFA13, CBFB, DLST, CPNE7,
ADORA2B, F2R, NPC1L1, CEACAM1, PROC, SLC37A1, SAPCD1, TFAP2A, GTPBP2, IFI27L2, IL1RN, MED15, UBAP2, MT-ND5, HMCES, CGN, SCN4B, C3, PRKAA1, FNDC4, ATXN2, PHC2, GCGR, SLCO2A1, EVA1B,
GPC1, HMGCR, C1QL1, NDRG4, IRF3, HTR3A, UBXN11, COL6A1, ELOVL1, DLK2, CAPN5, PERM1, IGFBP2, CAMSAP2, SUN1, FAM131A, ZNF358, CFAP46, PTBP1, OR10H1, TSPAN5, SAMD1, EHD2, MXD3, TMEM231,
NR1D1, POLR2I, RHPN1, SLC75A1, KLF6, PIAS4, PLIN5, IFI27, CDX2, PDIA4, DXO, AMN, IFITM10, NRM, RNF125, MST1L, ARHGAP30, SREBF1, PORCN, TRIB3, GABBR1, ATAD3C, TLE2, TK1, MNMIP1,
PDE12, NDRG2, CENPT, AP5Z1, PSG8, NPTX1, SEMA4B, CDK18, SHPK, AKAP17BP, SLC6A7, FSCN1, RRBP1, UBOX5, PPP1R14C, SEMA4A, ECSIT, KCTD5, TRPM5, GPSM1, JUP, ECM1, KRT86, SLC44A4, CEACAM6,
CCDC85B, TMEM219, HSD17B7, ANKHD1-EIF4EBP3, SIRT1, ENTPD8, SERINC2, TTLL10, ROBO3, GNB5, CENPA, EFEMP2, TPTEP2-CSNK1E, PSG9, QSOX1, PLEKHG5, EPOR, ANGPTL8, DDR1, PRXL2C, GM2A, GPCPD1, HES5, ATP6V1C2, NPPB,
SLC8B1, PSG7, PLA2G3, NXN, FAAP20, PGGHG, RNF224, AKAP17A, EPS8L1, LMNA, MLPH, OASL, TMEM63B, FKBP1B, TBX3, H2BC18, TNFSF12, FAM76A, CABLES2, ERO1A, PLEKHG3, RBM4, HAPLN3, SLCO4A1, ATAD3A,
CD7, KCNN4

Gene set: PMC7553275-ppat.1008851.s008.xlsx-UP aafA Genes overlap-Unique To Duodenum
Study: PMC7553275
